Organism: Xenopus tropicalis
Source: Gene Ontology annotations
Aspect: biological process
Evidence codes: IBA biological aspect of ancestor; ISS sequence or structural similarity

Genes annotated directly (2):
- cfap206 (cilia and flagella associated protein 206): involved in, IBA
- cyb5d1 (cytochrome b5 domain containing 1): acts upstream of or within, ISS

Further genes annotated to more specific terms (2):
- cfap20 (cilia and flagella associated protein 20)
- gas2l2 (growth arrest specific 2 like 2)

GO term: regulation of cilium beat frequency
Any process that modulates the frequency of cilium movement, the directed, self-propelled movement of a cilium.
Identifier: GO:0003356
Synonyms: regulation of microtubule-based flagellum beat frequency
Parent terms: is a regulation of cilium movement
Child terms with annotated genes: regulation of cilium beat frequency involved in ciliary motility (2)
